# ZNF48 (zinc finger protein 48)

Organism: Homo sapiens
Source: ChEA3 tissue library, skin
Content: genes co-expressed with the factor in samples of this tissue

Co-expressed genes (300):
PRMT1, NKAIN1, CBX2, TRIM28, ZBTB12, FOXO3B, CAMKV, SMARCD1, TUBB2B, SALL2, LLGL1, HIC2, RCOR2, BRSK2, IGF2BP1, PRSS45P, SCAMP5, SHD, MEX3A, SPINDOC, KCNQ2, RAC3, RHBDL3, PODXL2, LY6H,
CRMP1, TCF3, HCN4, TMEM121B, ARVCF, CCDC177, COL2A1, CENPV, PATZ1, EFNA2, LMNB1, LIG1, SMARCB1, PHF21B, IGFBPL1, WSCD1, RP11-364B14.3, PARD6A, ZNF423, PELP1, CBS, KLHL23, FAM131B, TMEM151B, ILF3,
FGFBP3, JPH3, FAM171A2, PDZD4, CELSR3, KDM1A, CRABP1, IGDCC3, NIPSNAP1, TMEM178B, E2F1, ARAP3, DCAF15, B4GALNT4, SEPTIN3, NXPH1, NMRK2, PPM1E, LIN28B, SMO, MACROH2A2, MCM2, CDC25A, SPSB4, MARCKSL1,
ST8SIA2, ABCC8, PDE9A, RBM38, WDR5, SHISA7, FBXL19, ASB12, PIP5K1B, TOX3, KIF5C, TEAD2, OGDHL, PAX7, PFAS, HNRNPAB, GSX1, SNRPA, PLCH1, WDR6, MCM5, TMEM198, DHRS13, MDK, SOX3,
CALB1, BCL9, NXPH2, KIFC1, CTXN1, FIGNL2, PARP1, AC090774.2, GOLGA8T, DBN1, CHRNA4, ENHO, RIMS4, MAGEL2, RIMS3, KLHDC8A, EHMT2, SMARCA4, KHSRP, ADD2, ORC1, CACNG7, PPP2R5D, TENM3, RP11-216N14.5,
MTA1, POLD1, SEPHS1, BTBD17, PEG10, SSRP1, STRN4, KLHL25, AKAP1, LRRC4B, CTB-50L17.10, PRR12, PURG, PPM1G, TIMELESS, UNC5A, ZDHHC22, NASP, FOXP4, BRSK1, KLHDC3, CKB, ACVR2B, PRRC2A, PPP5C,
ZIC5, TTBK1, PTBP1, NCAN, ZMYM3, PVALB, TEDC2, EFCC1, GALNT8, CARM1, TEX14BP, HIRA, SEMA5B, SALL4, ARID3B, ADGRA1, ACTN3, CRYGD, ZIC2, MCM3, PBX2, MAZ, PALM3, SOX2, ZNF837,
MSI1, NKAIN4, SAE1, TRIM24, RAB15, MCM7, NLGN3, VSX2, TRIM71, SELENOV, DRD3, CRB2, MSH2, PES1, KIF21B, BAG6, HDHD5, MYH10, AXIN1, MPP2, DPYSL4, CDK16, UNC119B, CADM4, CDCA5,
ISYNA1, LAPTM4B, CACNG5, VARS2, LRIG1, UBE2O, NEURL4, BOD1, ZSCAN1, RCC2, LRRN1, CENPVL1, RP11-141O19.1, KIF1A, HPCAL4, CALM3, USP5, MPND, CDT1, ZIC3, SF3A2, MYBL2, HNRNPL, MAPK8IP1, CHAF1A,
TOMM40, DHX30, CCAR2, KIRREL2, NUP210, TCOF1, PPM1J, MMD2, NONO, PROM1, CACNA1I, RP5-1187M17.10, CAND2, SSC4D, PRSS44P, C16orf96, HNRNPC, NES, GAL3ST3, CAD, SENP3, PRR36, IGF2BP3, CNTFR, ZDHHC8,
ENTREP2, XPO5, ADGRF5P2, ETV4, IFITM5, MGAT3, IPO4, GFER, AC243790.1, LRRC3B, CTNND2, PLPPR3, HTR6, TRAF4, HRH3, HLA-DPA3, AKAP8L, DGKK, LLNLR-304A6.2, NEUROG2, CRYGEP, LRRC61, STMN3, LSM14B, SH2B2,
NUP205, PLCG1, UNG, PRPF40B, YBX2, BAHD1, N4BP3, CECR2, TMEM132B, SCRT1, RP11-554D14.2, ASCL1, MSX2P1, GBX2, GOLGA2P7, PRSS42P, SULT4A1, AHCY, SYT1, CCDC87, ADGRL2, MTA2, RECQL4, CA11, ZMYND19
